Organism: Homo sapiens
Source: miEAA, miRPathDB Reactome mature

microRNAs (6):
- hsa-let-7a-5p
- hsa-miR-1911-5p
- hsa-miR-21-5p
- hsa-miR-4700-3p
- hsa-miR-615-3p
- hsa-miR-92a-3p

microRNA set: Cohesin Loading onto Chromatin
